GO term: cellular response to dexamethasone stimulus
Species: Bos taurus
Database: Gene Ontology annotations
Description: Any process that results in a change in state or activity of a cell (in terms of movement, secretion, enzyme production, gene expression, etc.) as a result of a dexamethasone stimulus.
Identifier: GO:0071549
Parent terms: is a cellular response to glucocorticoid stimulus; is a response to dexamethasone; is a cellular response to ketone
Aspect: biological process
Evidence codes: IBA biological aspect of ancestor; IEA electronic annotation; ISS sequence or structural similarity

Genes annotated directly (6):
- A0AAF6YHR7: involved in, IEA
- AQP1 (aquaporin 1): involved in, ISS
- CASP9 (caspase 9): involved in, IEA
- NR3C1 (nuclear receptor subfamily 3 group C member 1): involved in, IEA
- PCK1 (phosphoenolpyruvate carboxykinase 1): involved in, IBA
- PCK2 (phosphoenolpyruvate carboxykinase 2, mitochondrial): involved in, IBA
